IL15
Homo sapiens, Harmonizome dataset Pathway Commons Protein-Protein Interactions

interleukin 15. The protein encoded by this gene is a cytokine that regulates T and natural killer cell activation and proliferation. This cytokine and interleukine 2 share many biological activities. They are found to bind common hematopoietin receptor subunits, and may compete for the same receptor, and thus negatively regulate each other's activity. The number of CD8+ memory cells is shown to be controlled by a balance between this cytokine and IL2. This cytokine induces the activation of JAK kinases, as well as the phosphorylation and activation of transcription activators STAT3, STAT5, and STAT6. Studies of the mouse counterpart suggested that this cytokine may increase the expression of apoptosis inhibitor BCL2L1/BCL-x(L), possibly through the transcription activation activity of STAT6, and thus prevent apoptosis. Alternatively spliced transcript variants of this gene have been reported. [provided by RefSeq, Feb 2011] (NCBI Entrez Gene Database, 3600)

Link: http://www.ncbi.nlm.nih.gov/gene/3600
Set type: interacting protein
Association: protein-protein associations from low-throughput or high-throughput protein-protein interaction data
Measurement: association by data aggregation

Genes (18):
- APP (amyloid beta precursor protein)
- HNF4A (hepatocyte nuclear factor 4 alpha)
- IL15RA (interleukin 15 receptor subunit alpha)
- IL2RB (interleukin 2 receptor subunit beta)
- IL2RG (interleukin 2 receptor subunit gamma)
- IRS1 (insulin receptor substrate 1)
- IRS2 (insulin receptor substrate 2)
- JAK3 (Janus kinase 3)
- MYC (MYC proto-oncogene, bHLH transcription factor)
- PIK3CA (phosphatidylinositol-4,5-bisphosphate 3-kinase catalytic subunit alpha)
- PIK3CB (phosphatidylinositol-4,5-bisphosphate 3-kinase catalytic subunit beta)
- POLR1H (RNA polymerase I subunit H)
- SHC1 (SHC adaptor protein 1)
- SLA2 (Src like adaptor 2)
- SOS1 (SOS Ras/Rac guanine nucleotide exchange factor 1)
- SOS2 (SOS Ras/Rho guanine nucleotide exchange factor 2)
- STAT5B (signal transducer and activator of transcription 5B)
- TRAF3 (TNF receptor associated factor 3)
